# PAX3 (paired box 3)

Organism: Homo sapiens
Source: ChEA3, GTEx co-expression library
Content: the 300 genes whose expression follows the factor's most closely across GTEx samples

Co-expressed genes (300):
CCDC140, HOXC10, HOXC9, HOXC-AS1, EN1, CLIP1, NFIX, TRIM7, KCNJ12, TRIM32, AP4E1, SMG1, SIX4, TBX15, CDH15, LINGO4, TNNI2, HOXC-AS2, RFX7, C15orf61, GPATCH8, STAC3, LINC01956, RYR1, LBX1,
MYOZ1, HOXC8, SIX1, TRIM72, KANSL2, USP24, ABRAXAS2, CHAF1B, TBX1, PSMD3, CUL4A, MRLN, OSBPL6, CUL5, ANKRD28, JPH1, BEST3, PREP, SPTB, ZW10, HOXA7, PYGM, BRF2, RAPSN, TNNT3,
JSRP1, RIF1, ANKRD23, TNNC2, OPTN, KLHL41, MNAT1, RPUSD4, DNAJC24, RAD23B, CACNG6, MCU, TMEM11, FHL3, LRRC47, LNPK, CCDC43, MYL1, ANKRD39, HOXC-AS3, MAPK12, KPNA3, UBAC1, MYL11, NAA30,
MYBPC2, ZBTB43, ZNF774, MCPH1, TMOD4, KCNJ11, ITIH6, LINC02541, CYB5R1, AIMP2, SMTNL2, NAA50, UBE3A, VTA1, CDNF, TRDN, FEM1A, ZRANB1, OGFOD1, RAD23A, CHRNB1, FHIP1A, NAF1, LINC01719, WDR70,
CACNG1, FANCE, KPNA1, ATP2A1, ENO3, PDCD2L, PHKG1, CNOT4, UBR3, UTP11, DUSP13B, NFX1, MYO18A, ALKBH3, MYBPC1, ASB8, TAF3, POPDC3, PGPEP1L, UBFD1, DHX29, CKM, PLAA, PSMC2, RAB12,
DUSP29, POLE3, NEDD4, HECTD1, PRECSIT, PRKAG3, PPP1R27, RNF123, ASB16, PSMD7, SCN1B, UCP3, CHMP1B, PRKAR2A, LMO1, TSR1, PRDM10, ATP2A1-AS1, KRR1, ECPAS, TNNT1, PSMD11, MYF6, CASQ1, CACNB1,
PCNT, ART1, CACNA1S, USO1, RRP15, FOXN3, LINC01372, PYGO1, USP13, FBXO28, IP6K3, MIOS, PHF20, EEA1, SMAD1, SYPL2, CLTCL1, KCNA7, HOXC11, MYOD1, HOXA10-AS, ASB12, DCAF6, GTF3C4, ZNF16,
ANK1, SLC29A2, KLHL27, ALKBH8, KAT14, USF3, PPP6C, FXR1, CDC5L, DDIT4L, KLHL30, RTN2, KEAP1, KLHL40, PITX2, L2HGDH, PRKRA, P2RX6, PHTF2, EGLN1, MAFA, TMEM38B, EXOC4, AMPD1, TMEM38A,
HJV, NRG2, RASA4B, PSMC1, ADSL, FAN1, NEB, CAND2, UBE2G1, TMEM233, ZYG11B, TTN, SCN4A, ATF1, EYA4, ZCCHC4, NT5C1A, NUFIP1, TIMM29, MYPN, PRKAB2, LRRC38, CAPN3, EIF3C, RWDD2B,
MID2, PARG, ARMC8, SNORA31B, CDKAL1, YBX3, FEM1B, LRRC30, ABCA5, IDI2, PTPN14, RINT1, ZBTB35, CAV3, MAB21L1, ZNF703, CSNK2A1, ZNF778, ZNF777, ADSS1, LINC01563, MEF2D, NEU3, INO80, DNAJB6,
CHRNA10, MYOT, BMS1, CUTC, TBCE, RPP30, PROB1, RPP14, MYLK2, SLN, HIF1AN, OBSCN, HOXC6, YIPF7, TMEM237, CAP2, UBE3C, KBTBD4, TNNI1, SEMA6C, TTC33, PDE4DIP, ZSCAN21, DYNC1LI1, TAF12-DT,
CIPC, USP38, MRPL9, ZNF843, SNHG21, SLC8A3, ZNF197, PFKM, UBQLN1, ADRM1, DPF3, MYOG, BIN1, MYF5, SLC25A46, CHRND, TRIM54, PITX3, NOP14, FOXJ3, NAA25, LINC02188, MAP4K3, ACTA1, PUS7
